retrograde vesicle-mediated transport Golgi to endoplasmic reticulum
Homo sapiens, miEAA, miRPathDB GO Biological process mature

microRNAs (4):
hsa-miR-5687 hsa-miR-324-5p hsa-miR-215-5p hsa-miR-193b-3p
